Phenotype: normal protein localization to septin ring
Species: Schizosaccharomyces pombe
Database: PomBase single-locus phenotype annotations
Description: A cell phenotype observed in the vegetative growth phase of the life cycle in which the localization of a protein to the septin ring is normal (i.e. indistinguishable from wild type).
Identifier: FYPO:0003334
Synonyms: normal protein localisation to septin ring; normal protein localization to septin ring during vegetative growth
Parent terms: is a normal protein localization during vegetative growth

Genes whose perturbation gives this phenotype (8):
- adg1 (protein adg1): adg1delta (deletion, microscopy) PMID:16317047
- adg2 (protein adg2): adg2delta (deletion, microscopy) PMID:16317047
- adg3 (beta-glucosidase Adg3): adg3delta (deletion, microscopy) PMID:16317047
- agn1 (cell wall glucan endo-1,3-alpha-glucosidase Agn1): agn1delta (deletion, microscopy) PMID:16317047
- pmo25 (mo25 family protein Pmo25): pmo25-2 (amino_acid_mutation, Not assayed or wild type, microscopy) PMID:16325501
- pxl1 (paxillin-like protein Pxl1): pxl1delta (deletion, microscopy) PMID:18272786
- spn2 (septin spn2): spn2delta (deletion, microscopy) PMID:15385632
- spn3 (mitotic septin Spn3): spn3delta (deletion, microscopy) PMID:15385632
